autosomal dominant nocturnal frontal lobe epilepsy 1
Homo sapiens, Alliance of Genome Resources disease annotations

An autosomal dominant nocturnal frontal lobe epilepsy that has material basis in heterozygous mutation in the CHRNA4 gene on chromosome 20q13.

Identifier: DOID:0060682
Synonyms: ENFL1; epilepsy, nocturnal frontal lobe, 1; epilepsy, nocturnal frontal lobe, type 1
Parent terms: is a autosomal dominant nocturnal frontal lobe epilepsy
Evidence codes: IAGP association of genotype and phenotype; IEA electronic annotation

Associated genes (1):
- CHRNA4 (cholinergic receptor nicotinic alpha 4 subunit): implicated via orthology, IEA based on Chrna4 (Mmu) | implicated, IAGP
